# lens subluxation

Organism: Xenopus tropicalis
Source: Alliance of Genome Resources disease annotations
Evidence codes: IEA electronic annotation

Incomplete rupture of the zonule with the displaced lens remaining behind the pupil. In dislocation, or complete rupture, the lens is displaced forward into the anterior chamber or backward into the vitreous body. When congenital, this condition is known as ECTOPIA LENTIS.

Associated genes (2):
- fbn1 (fibrillin 1): implicated via orthology, IEA based on FBN1 (Hsa)
- asph (aspartate beta-hydroxylase): implicated via orthology, IEA based on ASPH (Hsa)

Further genes annotated to more specific terms (2):
- adamtsl4 (ADAMTS like 4)
- hspg2 (heparan sulfate proteoglycan 2)

Identifier: DOID:11364
Synonyms: lens dislocation; Lens Dislocation and Subluxation; Lens Dislocations; lens subluxations; subluxation of lens
Parent terms: is a lens disease
Child terms with annotated genes: Ectopia Lentis (3)
